guanine transmembrane transport
Drosophila melanogaster, Gene Ontology annotations

The process in which guanine is transported across a membrane.

Identifier: GO:1903716
Parent terms: is a guanine transport; is a purine nucleobase transmembrane transport
Aspect: biological process
Evidence codes: IEA electronic annotation

Genes annotated directly (2):
- bw (brown): involved in, IEA
- w (white): involved in, IEA
